PMC209413__F1
Homo sapiens, Harmonizome dataset PFOCR Pathway Figure Associations 2023

The TGF-β/Smad pathway and its interrelationship with mediators of inflammatory signals (Pathway Figure Optical Character Recognition, )

Study: PMC209413
Link: https://pfocr.wikipathways.org/figures/PMC209413__F1.html
Set type: pathway

Genes (7):
JAK1, NOD2, SMAD2, SMAD3, SMAD4, SMAD7, STAT1
